Set: 17069663-Table3
Species: Homo sapiens
Database: Harmonizome dataset GeneSigDB Published Gene Signatures
Study: PMID:17069663
Link: http://genesigdb.org/genesigdb/signaturedetail.jsp?signatureId=17069663-Table3
Set type: PubMedID
Association: gene-PubMedID associations by PubMedID of publication reporting gene signature
Measurement: association by data aggregation

Genes (58):
HSPA1L, MAP7, ACTG2, PRPF31, PIAS4, GABRD, CAAP1, AQP1, LCP1, PSAP, CDH1, EIF4G1, NFIX, ID4, TGFB2, TNFSF13, GMFG, PTMS, ISYNA1, LTB, KCTD5, SYNPO2, TRAP1, BCKDHA, GDF15,
TUBB, RPS15A, NSD3, SOX17, PTTG1IP, MALAT1, ARF1, COG3, CYC1, BSG, FBL, F13A1, UBE2C, GLUL, DAPK3, JADE1, KAT7, ALDOB, DUSP6, SYT5, HMGCS2, KRT19, NFIC, TOB1, CXXC1,
RPS6KA4, MMP11, APC2, ELF3, GPC1, BMI1, CCL19, PRCP
